Organism: Aspergillus nidulans FGSC A4
Source: Gene Ontology annotations
Aspect: molecular function
Evidence codes: IEA electronic annotation

Genes annotated directly (1):
- ANIA_00942: enables, IEA

GO term: L-arabinitol 4-dehydrogenase activity
Catalysis of the reaction: L-arabinitol + NAD+ = L-xylulose + H+ + NADH.
Identifier: GO:0050019
Parent terms: is a oxidoreductase activity, acting on the CH-OH group of donors, NAD or NADP as acceptor
